# monooxygenase activity

Organism: Homo sapiens
Source: miEAA, miRPathDB GO Molecular function mature

microRNAs (6):
hsa-miR-196b-5p, hsa-miR-6749-5p, hsa-miR-422a, hsa-miR-138-5p, hsa-miR-199a-5p, hsa-miR-143-3p
